Organism: Rattus norvegicus
Source: Rat Genome Database disease ontology annotations
Evidence codes: ISO sequence orthology

Genes annotated directly (2):
- Kif7 (kinesin family member 7): ISO from CTD
- Hyls1 (HYLS1, centriolar and ciliogenesis associated): ISO from CTD; ISO from OMIM

Disease: hydrolethalus syndrome 1
A hydrolethalus syndrome that has material basis in homozygous or compound heterozygous mutation in the HYLS1 gene on chromosome 11q24.2.
Identifier: DOID:0111355
Synonyms: HLS1; HYLS1-RELATED CONDITION
Parent terms: is a hydrolethalus syndrome
